Kitasatospora aureofaciens: curated Gene Ontology annotations
Source: UniProt-GOA
Evidence codes: ISS sequence or structural similarity

NAD binding (molecular function, GO:0051287)
- gap (Glyceraldehyde-3-phosphate dehydrogenase): enables, ISS

glyceraldehyde-3-phosphate dehydrogenase (NAD+) (phosphorylating) activity (molecular function, GO:0004365)
- gap: enables, ISS
